Organism: Mus musculus
Source: MSigDB 2026.2.Mm, Mammalian Phenotype Ontology

Members (9):
Hhat, Lrp2, Otx2, Rdh10, Col2a1, Prtg, Gpc6, Vax1, Tcof1

Gene list: MP_ABSENT_NASAL_SEPTUM
absence of the structure that separates the two nasal cavities
Exact source: MP:0004872
